Gene list: enteroendocrine cell differentiation
Species: Homo sapiens
Database: Harmonizome dataset GO Biological Process Annotations 2015
Description: The process in which a relatively unspecialized cell acquires specialized structural and/or functional features of an enteroendocrine cell. Enteroendocrine cells are hormonally active epithelial cells in the gut that constitute the diffuse neuroendocrine system. (Gene Ontology, GO_0035883)
Link: http://amigo.geneontology.org/amigo/term/GO:0035883
Set type: biological process

Genes (7):
RFX3, INSM1, PAX6, NEUROD1, RFX6, GATA6, PDX1
